IPMK (Homo sapiens): relations recorded in curated interaction databases

IPMK interacts with CEP120 (IntAct/BioGRID) [PMID 26638075]; CSNK2A1 (BioGRID) [PMID 36736316]; CSNK2A2 (BioGRID) [PMID 36736316]; CSNK2A3 (BioGRID) [PMID 36736316]; ESR1 (IntAct/BioGRID) [PMID 31527615]; H1-2 (IntAct/BioGRID) [PMID 30021884]; HSF2BP (IntAct/BioGRID) [PMID 32296183]; KRAS (BioGRID) [PMID 30639242]; PRPH (BioGRID) [PMID 34079125]; SNRNP40 (BioGRID) [PMID 37689310]; TRAF6 (BioGRID) [PMID 28439546].